Organism: Mus musculus
Source: miEAA, miRWalk Organs mature

microRNAs (3):
- mmu-miR-223-3p
- mmu-miR-27a-3p
- mmu-miR-27b-3p

microRNA set: Granulocyte Precursor Cells
